aorta development
Rattus norvegicus, Gene Ontology annotations

The progression of the aorta over time, from its initial formation to the mature structure. An aorta is an artery that carries blood from the heart to other parts of the body.

Identifier: GO:0035904
Parent terms: is a artery development
Child terms with annotated genes: ascending aorta development (5); descending aorta development (2); dorsal aorta development (10); aorta morphogenesis (33)
Aspect: biological process
Evidence codes: IEA electronic annotation; IEP expression pattern; ISO sequence orthology

Genes annotated directly (3):
- Eln (elastin): involved in, IEP PMID:18803461
- Loxl1 (lysyl oxidase-like 1): involved in, IEP PMID:18803461
- Aplnr (apelin receptor): involved in, IEA; ISO

Genes annotated directly: acts upstream of or within, ISO (47):
- Adamts6 (ADAM metallopeptidase with thrombospondin type 1 motif, 6)
- Ap2b1 (adaptor related protein complex 2 subunit beta 1)
- Ccdc93 (CCC complex scaffolding subunit CCDC93)
- Chd7 (chromodomain helicase DNA binding protein 7)
- Cntrl (centriolin)
- Cxcr4 (C-X-C motif chemokine receptor 4)
- Dctn5 (dynactin subunit 5)
- Dnm2 (dynamin 2)
- Fam3d (FAM3 metabolism regulating signaling molecule D)
- Fuz (fuzzy planar cell polarity protein)
- Gaa (alpha glucosidase)
- Gla (galactosidase, alpha)
- Gusb (glucuronidase, beta)
- Hectd1 (HECT domain E3 ubiquitin protein ligase 1)
- Kif7 (kinesin family member 7)
- Lep (leptin)
- Lox (lysyl oxidase)
- Lrp2 (LDL receptor related protein 2)
- Ltbp1 (latent transforming growth factor beta binding protein 1)
- Megf8 (multiple EGF-like-domains 8)
- Myh10 (myosin heavy chain 10)
- Naglu (N-acetyl-alpha-glucosaminidase)
- Ndst1 (N-deacetylase and N-sulfotransferase 1)
- Pcdha1 (protocadherin alpha 1)
- Pcdha10 (protocadherin alpha 10)
- Pcdha11 (protocadherin alpha 11)
- Pcdha12 (protocadherin alpha 12)
- Pcdha13 (protocadherin alpha 13)
- Pcdha2 (protocadherin alpha 2)
- Pcdha3 (protocadherin alpha 3)
- Pcdha4 (protocadherin alpha 4)
- Pcdha5 (protocadherin alpha 5)
- Pcdha6 (protocadherin alpha 6)
- Pcdha7 (protocadherin alpha 7)
- Pcdha8 (protocadherin alpha 8)
- Pcdha9 (protocadherin alpha 9)
- Pcdhac1 (protocadherin alpha subfamily C, 1)
- Pcdhac2 (protocadherin alpha subfamily C, 2)
- Pde2a (phosphodiesterase 2A)
- Plxnd1 (plexin D1)
- Prdm1 (PR/SET domain 1)
- Prickle1 (prickle planar cell polarity protein 1)
- Smad6 (SMAD family member 6)
- Smarca4 (SWI/SNF related BAF chromatin remodeling complex subunit ATPase 4)
- Snx17 (sorting nexin 17)
- Sufu (SUFU negative regulator of hedgehog signaling)
- Tab1 (TGF-beta activated kinase 1/MAP3K7 binding protein 1)

Genes annotated directly: involved in, ISO (7):
- Col3a1 (collagen type III alpha 1 chain)
- Robo2 (roundabout guidance receptor 2)
- Efemp2 (EGF-like fibulin extracellular matrix protein 2)
- Egr2 (early growth response 2)
- Ednra (endothelin receptor type A)
- Robo1 (roundabout guidance receptor 1)
- Enpp1 (ectonucleotide pyrophosphatase/phosphodiesterase 1)

Further genes annotated to more specific terms (32):
- Mylk (myosin light chain kinase)
- Rbpj (recombination signal binding protein for immunoglobulin kappa J region)
- Nkx3-1 (NK3 homeobox 1)
- Tfap2b (transcription factor AP-2 beta)
- Fkbp10 (FKBP prolyl isomerase 10)
- Acvrl1 (activin A receptor like type 1)
- Tbx2 (T-box transcription factor 2)
- Eya1 (EYA transcriptional coactivator and phosphatase 1)
- Hes1 (hes family bHLH transcription factor 1)
- Hey2 (hes-related family bHLH transcription factor with YRPW motif 2)
- Kat6a (lysine acetyltransferase 6A)
- Nprl3 (NPR3-like, GATOR1 complex subunit)
- Tbx1 (T-box transcription factor 1)
- Tgfbr2 (transforming growth factor, beta receptor 2)
- Prox1 (prospero homeobox 1)
- Six1 (SIX homeobox 1)
- Chrd (chordin)
- Jag1 (jagged canonical Notch ligand 1)
- Ngfr (nerve growth factor receptor)
- Fgf8 (fibroblast growth factor 8)
- Lrp1 (LDL receptor related protein 1)
- Foxh1 (forkhead box H1)
- Dll4 (delta like canonical Notch ligand 4)
- Mir143 (microRNA 143)
- Hey1 (hes-related family bHLH transcription factor with YRPW motif 1)
- Mir145 (microRNA 145)
- Eng (endoglin)
- Srf (serum response factor)
- Sox4 (SRY-box transcription factor 4)
- Tgfb2 (transforming growth factor, beta 2)
- Pdgfrb (platelet derived growth factor receptor beta)
- Bmpr1a (bone morphogenetic protein receptor type 1A)
